Organism: Drosophila melanogaster
Source: FlyEnrichr library Anatomy GeneRIF
Set type: genes linked to the term through PubMed papers that mention both

Genes (38):
chic, eyg, Cdk1, spn-B, tim, ave, png, kug, Mlh1, wde, Pxd, aub, mir-318, Vm32E, Cp36, cnk, mir-980, chif, 35990, spn-A, tsl, gnu, fs(1)N, Vm26Ab, fs(1)M3,
mir-276a, Hira, PolG1, osk, tor, asf1, Fmr1, Arp1, dec, Egfr, Rbfox1, Cdc7, pnut

Gene list: egg
